Organism: Mus musculus
Source: Mouse Genome Informatics, Mammalian Phenotype annotations of single-gene genotypes

Genes whose perturbation gives this phenotype (9):
- Fah (fumarylacetoacetate hydrolase): Fah<tm1Mgo>/Fah<tm1Mgo> PMID:14767996
- Fas (Fas cell surface death receptor): Fas<lpr>/Fas<lpr> PMID:16118350
- Fasl (Fas ligand): Fasl<gld>/Fasl<gld> PMID:16118350
- Moap1 (modulator of apoptosis 1): Moap1<tm1Vcy>/Moap1<tm1Vcy> PMID:27320914
- Ms4a7 (membrane-spanning 4-domains, subfamily A, member 7): Ms4a7<em1.1Jddl>/Ms4a7<em1.1Jddl> PMID:38478630
- Stat1 (signal transducer and activator of transcription 1): Stat1<tm1Rds>/Stat1<tm1Rds> PMID:17475277
- Tcra-J (T cell receptor alpha, joining region): Tcra-J<tm1Tgi>/Tcra-J<tm1Tgi> PMID:16118350
- Tlr4 (toll-like receptor 4): Tlr4<Lps-d>/Tlr4<Lps-d> PMID:16118350
- Trim27 (tripartite motif-containing 27): Trim27<tm1Sis>/Trim27<tm1Sis> PMID:24144979

Phenotype: decreased hepatocyte apoptosis
reduction in the number of hepatocytes undergoing programmed cell death
Identifier: MP:0008891
Synonyms: reduced hepatocyte apoptosis
Parent terms: is a decreased apoptosis; is a abnormal hepatocyte physiology
